Organism: Homo sapiens
Source: Gene Ontology annotations
Aspect: biological process
Evidence codes: IBA biological aspect of ancestor; IDA direct assay; IEA electronic annotation; ISS sequence or structural similarity; NAS non-traceable author statement; TAS traceable author statement

Genes annotated directly (24):
- IL4 (interleukin 4): involved in, ISS
- TNFAIP6 (TNF alpha induced protein 6): involved in, IDA PMID:18586671
- LILRB3 (leukocyte immunoglobulin like receptor B3): involved in, IDA PMID:18802077
- GPR137B (G protein-coupled receptor 137B): involved in, ISS; IBA
- TCTA (T cell leukemia translocation altered): involved in, IDA PMID:19560569
- DUSP18 (dual specificity phosphatase 18): involved in, ISS (part of negative regulation of bone resorption)
- CCL3 (C-C motif chemokine ligand 3): involved in, IDA PMID:21403648
- TLR4 (toll like receptor 4): involved in, NAS PMID:12133979
- FBN1 (fibrillin 1): involved in, IDA PMID:24039232; IEA
- TLR3 (toll like receptor 3): involved in, NAS PMID:12133979
- TMEM178A (transmembrane protein 178A): involved in, ISS; IBA; IEA
- ZNF675 (zinc finger protein 675): involved in, IDA PMID:11751921; IDA PMID:11851921
- LRRC17 (leucine rich repeat containing 17): involved in, ISS; IEA
- FSTL3 (follistatin like 3): involved in, IDA PMID:15574124
- GPR55 (G protein-coupled receptor 55): involved in, IDA PMID:19805329
- LILRB4 (leukocyte immunoglobulin like receptor B4): involved in, IDA PMID:18802077
- KISS1R (KISS1 receptor): involved in, ISS (part of negative regulation of bone resorption)
- MAFB (MAF bZIP transcription factor B): involved in, ISS; IEA
- CALCA (calcitonin related polypeptide alpha): involved in, IDA PMID:10822112
- STAC2 (SH3 and cysteine rich domain 2): involved in, ISS; IEA
- CARTPT (CART prepropeptide): involved in, TAS PMID:16614075
- KISS1 (KiSS-1 metastasis suppressor): involved in, ISS (part of negative regulation of bone resorption)
- GPR137 (G protein-coupled receptor 137): involved in, IBA
- ERFE (erythroferrone): acts upstream of, ISS

Further genes annotated to more specific terms (3):
LTF, LILRB1, FBXW7

GO term: negative regulation of osteoclast differentiation
Any process that stops, prevents, or reduces the frequency, rate or extent of osteoclast differentiation.
Identifier: GO:0045671
Synonyms: down regulation of osteoclast differentiation; down-regulation of osteoclast differentiation; downregulation of osteoclast differentiation
Parent terms: is a negative regulation of myeloid leukocyte differentiation; is a regulation of osteoclast differentiation
Regulates: negatively regulates osteoclast differentiation
Child terms with annotated genes: negative regulation of osteoclast development (4)
